Organism: Homo sapiens
Source: Harmonizome dataset ENCODE Histone Modification Site Profiles (part 2 of 4)
Set type: histone modification site profile
Association: gene-histone modification site profile associations by modification of histone near gene in cell line
Measurement: histone DNA-binding by ChIP-seq

Genes, continued:
LOC100132352, ATP1B3, PRPF18, ISG20, MPG, ATP5MC3, CASS4, PDZRN4, CNTD1, SCG5, MRPS27, NPFFR1, MIR4500HG, RAB23, MAP3K7, LDLRAP1, LINC02897, ANKHD1, P3H2, ATP13A1, RNF167, MIR1244-2, RDH11, CCT6A2P, TRIR,
CPLX2, ATRAID, EAF1, ANKRD13C-DT, MYLK-AS1, LOC100270746, M1AP, PDZRN3, MIR589, PCOLCE2, HSPB2, HBP1, CYP39A1, ARL9, GFRA1, PIR, MIR484, CCNC, MRPS17, CLDN7, FCHSD2, MAP7D2, GPCPD1, FBXO27, METTL22,
GABBR2, MAZ, NHSL2, MFF, PAM, PRMT2, SAMD15, ACTA2, SLC71A1, C16orf86, DPH6, PPARD, RBM12B, MMP28, EFNA3, RSU1, MYOF, RBM4B, DAAM2, NME7, CD34, MALT1, DCPS, CPSF7, CNNM1,
RMC1, HAPLN3, QRSL1, RASAL1, HR, EPC2, H3C3, DFFA, MIR4520-2, CHST13, MRPS14, CHMP2A, MIR203B, GLRB, LIMD2, ERMARD, AGBL2, AARS2, MEX3C, FBXO31, HJURP, MIER2, CBFA2T2, LHX2, ABTB3,
ARL14EP, CRY2, PIAS1, GSAP, CDKL4, C17orf107, MAP1LC3C, AFAP1-AS1, RMI2, ASTN1, ARMC7, CNNM4, ARK2N, NCAPG, MALL, SAMD12-AS1, DMC1, MIR3944, ERMP1, NIBAN2, RAB32, CDKN1A, BCL11A, ARNT2, LOC285626,
GPR83, LOC648691, GLB1, PPCDC, ITGB3BP, MIR3913-2, ROM1, MCIDAS, DLG1, HMCN1, FIG4, MIR564, GSDME, ABI3BP, ACAD9, ACTR5, APOLD1, LRRC40, HSBP1L1, RGL1, MIR4453HG, NOB1, PSMB6, NQO2, RAI1,
CCDC106, PNPLA6, COQ6, EFNA5, CCDC82, LBR, PLAAT4, CSKMT, GLB1L2, DYNLRB1, RAB5B, CAMLG, PDHB, PARPBP, RBM6, PLAUR, FABP5P3, CELF4, DCHS2, BAP1, MIR1539, SNORD138, HSPA2, RPIA, BMP6,
FHIP2A, CKLF-CMTM1, KIF4A, RNF113A, RPS23, RORA, COL2A1, DNAAF2, MIDEAS, FAM86HP, EMG1, MZT2B, MINDY3, FBXO15, NCOA4, ADORA1, MFAP2, KIF22, DDX54, ARPC4-TTLL3, MAFG-AS1, MIR1468, FKRP, DTX1, FZD9,
PCED1A, ANGEL1, ANKRD17, FANCB, NBPF1, LOC100289230, MECR, RPP25, CCDC39, OSTC, SACM1L, H4C13, NGLY1, GMCL1, PTMA, LRRN4, RRP1B, GJB2, FBXO17, ATG10, LRATD2, HINT1, NPB, RUNDC3B, FNDC5,
PTAR1, RPL21, DNMBP, GOLGA1, LURAP1, ITFG2, NCR3LG1, ELOVL4, IL11, RHOV, NFYC, RUMY4, RASA2, MAB21L3, MCM6, MTF1, BUB3, ARPC1A, CCDC24, APBA3, IGHMBP2, ANKRD33B, ABCC3, CNOT10, NLRP14,
FUZ, CAPN2, ANTKMT, CGREF1, GNPDA2, P4HTM, NT5DC1, FOXD3, MTFR2, LOC100270804, ERBB4, PRR5, ACOT11, AHCYL1, ATP5IF1, LOC100126784, PARP1, PRPF19, GAS5, CBX6, CACNB1, HOXC9, C8orf44-SGK3, CDK13, NUP35,
OIP5, IFFO1, MAPK12, PFN2, PLAA, LINC00173, CNPY4, ENC1, DYNLL2, SARNP, LOC63930, MAP3K4, KIF14, FAH, SHLD2, GPAA1, MAPK8IP3, EME2, FBXO42, MRPL32, MPHOSPH10, GPR160, CENPA, MBOAT2, MIR1282,
MYO5B, PGD, ACTR3C, PEAK3, ACOT1, MEN1, LAPTM4B, CCT6A3P, MIR4659B, ANKAR, ACSL4, RCHY1, IRX2-DT, NUDT22, HTR2A, CDK20, DEDD, FKBP4, GRIN2B, GIMAP2, DCAF12, GLI1, ADAM19, EPB41L4A-AS1, MYH10,
PCDHB1, RAB14, NDUFA6, PSMC3, EGLN1, NSDHL, BHLHE40, CECR3, HSF1, EDF1, AP3M2, FAM131C, CPNE5, FAHD2B, LARS1, PALMD, ATP6V1G2, METTL8, DCLRE1A, DNAAF1, RNF152, BCCIP, CDC42EP3, OCIAD2, AKAP9,
LMNA, P4HB, HARS1, PLA2G15, MIR330, LONRF1, CAD, GPM6A, CRH, RFK, PPIB, HDGF, PBX1, CDK15, GPX7, ATIC, MACIR, HNRNPL, AXIN1, POLR2J3, CDR2, PDE6D, GSTK1, DNER, PRDM16,
NINJ1, PKP4, ESPL1, IL1RAP, NUDCD1, BABAM2, PODN, CHST10, L3MBTL3, DSTYK, PHTF2, HAPSTR1, ARHGAP6, PHYH, NPC2, LOC642852, HDGFL2, ATXN1L, COL11A1, MIR3913-1, PAXBP1-AS1, ATP1A3, DNAJC30, POLDIP3, ACAP2,
GCN1, RP9, MLH3, MAP3K11, POLR3C, LOC100133091, PDS5B, S100A16, ATL1, PLCB3, FSTL4, PLCD3, ORAI2, MYLIP, GADD45G, NRP2, DHX57, PCGF1, LACTB, NEURL4, NALF1, FUOM, MIR4707, PBX3, COA7,
ARL10, MANSC1, ENTPD4, MAP2K7, PTPRJ, GNA14, HOXA11, HCFC1, GLS, GEMIN2, CCDC152, EPRS1, PMPCA, KANSL3, DIRAS2, PDLIM4, MLLT3, KCNQ1OT1, CIART, EIF3L, EBF1, MARVELD2, KATNAL2, RPS6KA1, HOXD9,
PTX3, CNPY2, PRH1-PRR4, PTBP2, ARL8A, DLEU7, FLRT3, LOXL4, MRM1, ACSS3, RPL36A, DLST, FGFBP3, IRX5, RAB4A, LOC100506207, ANKRD20A3P, COX7A1, HELZ2, NGDN, RNF207, KRABD1, PRDM9, BCKDK, SAMD4B,
CARD8-AS1, FAM86DP, GEMIN8P4, LOC644145, CMC2, MTF2, G2E3, BTN1A1, FAM107B, EGR2, LIX1L, BHLHA15, GUSBP11, ADRA1B, NME6, EFNA1, IRX2, MIR1307, CST3, HSF2BP, MKI67, POT1, RRP8, CCNYL1, KCNC3,
EPHA6, MCUB, RETREG1, SELENOH, ADRA1D, DBN1, GJD2, PITRM1, MTARC1, CYYR1, BAIAP2, FAR1, DUSP3, TEPSIN, SEC23B, C11orf87, PTDSS1, KLHL22, CYP26B1, ANKRD12, GET3, C4orf33, AMDHD2, PRCP, BPNT1,
BCAT2, SAP30, PI4K2A, MTHFR, PIGN, PEPD, MUL1, RPS15, GDF15, PGRMC1, GPBP1L1, ANGEL2, CLUL1, DMRTA2, MIR4322, NOP14, GNS, IFT80, HLX, AVPI1, MIR1258, MAP7D1, B2M, MORF4L1, AQP11,
CTNND1, HAP1, LOC100289511, MIAT, DNAH11, AGO2, GPR68, PRKAR1A, FBXO7, CRISPLD2, LOC100288748, ALDH1B1, LOC100134868, NSUN5P2, NEBL, RORB, EIF4E3, BTAF1, INSYN2A, KANK3, DKK2, EP300, CHD1, HARS2, L2HGDH,
KAT6A, LTB4R2, PLPP2, LANCL1, LRRFIP2, ATP5PB, GULP1, HEMK2, GRAMD1A, DHRS7B, PRKAB2, DRG2, ENPP3, MAPK6, NAA40, OVOL1, RAB21, NAPG, FAM24B-CUZD1, RPL6, IRAG2, APOBEC3F, ACP6, AHDC1, HOXA2,
PPP6R3, LOC339529, MIR424, MID1, AGPAT2, HNRNPH1, DNAJC27-AS1, NSA2, LANCL2, ADAM9, BSN-DT, C12orf57, MASP1, KCNIP4, KLF10, ARL6IP5, CSF1, TENT5B, CD38, INTS3, CCT7, LOC100506085, KPNA1, MTCP1, MED25,
KRT18, KAAG1, RELN, MIR4523, COMMD2, BST1, CHCHD7, CHST15, DHX34, CAMK4, LINC00240, RPL36A-HNRNPH2, BCS1L, DENND10, ACSM3, MBP, BNIP3L, ARMH1, PPP2CB, SPINDOC, C3, ARHGEF3, CCN2, SAMM50, WASHC2C,
FRMPD4, GPATCH3, RNF20, RPS6KL1, METTL23, ACTR2, RPL29, PAK1, MAPKAPK2, KLHL3, MIR4740, MAK16, POM121L2, RPL23A, MLF2, EVA1A, ABCC6P1, OXLD1, C1QL1, RAB28, SBF1, KCNJ10, OSBPL5, HOXC13, NIPAL3,
GPSM2, GID4, NUDCD3, NKAP, COQ7, DNAI7, ATP6V0C, MTHFD1, ADD1, NUP54, SPEN-AS1, PGP, THAP12, GPR37, ARV1, PTCD3, MTPAP, RASA4, PRSS22, MINPP1, BAG3, ASF1A, MRPL11, NUDT15, CDK5R1,
MIR4658, DDAH1, MAP3K6, PPIL6, SDHA, ELP5, PRKCE, IFITM10, NOCT, ARHGAP44, MYC, ANAPC10, OXNAD1, GTF2F2, P2RY1, DIP2B, KMT2C, AP3S1, RHOB, MAP3K14, FLJ22184, GEMIN5, AOX1, PAPSS1, AASS,
IRF7, NCBP2, BBS7, ACKR4, ADGRL1, LINC00111, MYCL, NAA60, LIN7A, PTCD2, MAML2, LOC100294362, CDCA7, ADAM15, CDC123, SPMIP5, BEX5, DMRTA1, DCK, EPHA1, CLDN6, RAB8B, MAIP1, EXPH5, PRRX1,
TAFA2, PXMP2, PLEKHA2, CYTOR, ALKBH1, MED16, LRRC8A, CFAP210, RCC2, NPNT, PRR11, FAM193B, COPS8, METTL2A, PCDHGB4, PAK5, MOCS2, FAM124A, TMEM268, POLR3A, ANAPC4, PTCH2, PNPLA8, H3C8, KIAA0040,
NDUFAF7, FOXK1, CSNK1G3, KLHL17, ENGASE, LOC440600, MED22, ARMCX6, NDC1, GLE1, MACROH2A2, BTBD1, GFPT1, KIF2C, MOB3B, HERC2, HSPD1, MTMR10, H3C10, ARSK, GGNBP2, RAET1G, RBP4, C1QL4, POPDC1,
CEMIP, ATOSB, RTL8A, LOC100507156, KDELR2, RFC4, TIMCC, DCLRE1C, MRPL45P2, LIAT1, RPRD1A, NCBP3, KLHL42, PPP1R2, CRBN, MT1L, MAPRE3, FBXL9P, MIR1245A, LMO4, LLGL1, CES2, LARGE2, NEK9, HERC5,
MGC2889, ARHGEF1, FGF20, RAP1GAP, MIR203A, PHF14, FLCN, MAT2A, ARHGAP24, ERBB2, KLHL28, ITPRIPL2, DIPK1B, ODAD1, RUSF1, MAGOHB, RBMS2, FBXW11, RAMP2, C7orf25, MYO18A, COL9A3, P2RX4, AREL1, NPEPPS,
NABP2, JMY, PRDM10, FAM199X, DEFB1, MDFIC, EXOSC2, NUDT8, RXFP3, IDNK, IL6, ARHGEF39, GPT2, PCDHGA7, CCDC61, PIGH, KIF24, METTL13, LY75-CD302, DCAF15, ATP13A4, HDLBP, RNF180, PIK3R1, GFPT2,
ADORA2A-AS1, PUM1, LEPR, HSPA8, PAN3-AS1, MRPL27, ARHGEF11, ABCA15P, ANKRD11, PF4, PPIH, ANGPTL4, GFER, HIPK3, SEC22C, COPZ1, LOC100507634, EGFR, PLPPR5, ATP1A1, SLC66A1, NUDT6, MAML1, GOSR2, NCKIPSD,
RPS6KA3, MTX3, NFATC3, CUTA, ABCC2, EPDR1, MIR4646, CFH, EGF, FBXO28, ANKRD26, MIR31HG, POLR3F, MAGI2, MIR10B, PANK3, PEG3, KIAA0319, MIR2276, ATP11A, PJA2, CASP6, AFDN-DT, MOB1B, LOC100131496,
ESR2, NACC1, MT2A, PDGFRA, MNAT1, C1RL-AS1, RASIP1, RBM26-AS1, MKNK1, DGKE, ENTPD2, MIR4714, CA3, RRP1, DOCK4, LCA5, FLJ33534, RNLS, RASSF2, CDKL5, NECTIN3, DUSP16, KIF1B, ADAMTS3, ITGA11,
PABIR1, RAD51C, E2F4, ARID4A, ZNF473CR, DHX29, NOTUM, ADGRE2, NIT1, GNPDA1, PPP2R2B, CDO1, DLD, LZIC, MIR19B1, MCAT, C2CD2L, ACSS2, RND3, FAU, PLPP5, HRH1, FDX1, CHCHD1, ATP11C,
ODF2L, RPS13, GLIPR2, GRIA3, CLMN, GNAO1, ETV4, RARRES2, GLUD2, PSMB1, GLUD1, EEF1AKMT2, FAM227B, CDC26, PLXNB1, CCSAP, RPS3A, RAB38, CADM4, CD70, ARHGEF10L, LOC644656, CASP10, PPP1R3F, GABRB1,
MBD5, ARID3C, VMA22, PRKCA, HYAL3, FLAD1, RNH1, NIPAL4, PCDH1, RAB5C, LOC100630918, LAS1L, MIR301B, NRGN, ADAM33, DDX60, HNRNPC, CFAP20, JMJD6, ADO, NOSIP, LOC440434, HLCS, PDE1C, IGBP1,
CAMSAP1, RELA, JTB, IGFBP6, SDHAF2, PPP1R16B, MROH8, RPL37, CPNE3, ARID3A, SAE1, CTTN, AK7, MGAT4A, PLP2, EMBP1, KHDRBS2, RWDD4, ERP29, CCNQ, MIA2, PCDH10, PAN2, ERICH5, ERLEC1,
IRF2BP1, ARL6, RSBN1L, LOC728084, HOXA4, CIT, HLF, S100A10, KNOP1, PTPN4, PDLIM3, MIR152, IDH1, ART5, ABHD18, ARSJ, PHC3, LAMTOR5, NFXL1, KLHL21, MPRIP, MYO19, POGZ, ARAP1, PDE3B,
MCM10, CXCL3, CT62, RBM48, PCLAF, DCBLD2, CRYBA2, GPX4, DZANK1, NDUFAF6, PLGRKT, FAM135A, PPTC7, POFUT1, CFI, ADAMTSL4, MYH14, PCDH17, RUFY2, LPIN3, MAP3K5, SDSL, COLEC11, RBSN, CEP131,
AAR2, RCCD1, MAP3K13, LOC728743, FAM53C, SGF29, KCTD10, MT1M, RPL13A, ENTREP2, PXK, HSD17B14, NCK2, ATE1, ABL2, MZB1, MAP3K9, GOLGA8A, PICK1, MAFF, PRRT2, BOLA3, MRPL3, GRN, DEDD2,
GTF2H3, GLMN, GINS2, PLEKHG6, ME3, NFKB2, KLHL18, POLE4, MIR4781, OGFOD2, KCNH7, PBDC1, POLR2A, TSLIG3C, HIVEP2, MORC2, ICAM1, GOLPH3, MIR4665, BTBD7, PEX14, PPL, ELF3, AP3M1, H2AC15,
CLGN, PI4K2B, MAL, ACVR1B, GALNT13, MIR4442, PTGS2, OGT, KCNS3, PYCR3, GSTZ1, HIGD2B, LOC728739, C10orf53, PALM2AKAP2, LOC401463, MIR132, CDH16, CA7, ID4, IKZF2, RAPGEFL1, HIPK1, NEURL2, ACSL1,
COL27A1, GOLT1B, RASA1, GNAI2, PCDHB15, RPRD1B, DNASE2, PLEKHM1P1, EDA2R, HNRNPA1P10, PEX2, CRHBP, CASK, CKAP4, DERL1, CELSR1, ATP5MG, MIS12, MIR153-1, C20orf96, TENT5A, PAPSS2, C12orf75, PPIL4, RAC2,
MED24, CMPK2, PTGDS, KIRREL2, SPMAP1, GIN1, FCHSD1, GHITM, DNAJC5B, BDH2, LCMT2, KPTN, RELCH, ACKR3, AANAT, CEBPB, APLP1, LOC100130451, BDNF-AS, IRS1, NATD1, ADGB, PAPPA, RNF150, PEAK1,
MTR, POGLUT1, B3GALT5, HCFC1R1, P2RY6, ABHD17C, FASTK, CES4A, ENO1-AS1, DENND2C, ACTR1B, RPL36AL, E2F6, SCD5, RAB39B, ACHE, BRAP, EPHB1, NMRAL2P, LIPG, MIR19A, MIR378D2, GPR101, PARP16, RPL23AP7,
KY, ANXA2, ENO2, KREMEN1, NR3C1, PDE10A, PADI1, ABCB4, KPNA3, PSMG4, COL6A1, GHSR, MARCHF5, SHISAL2A, LRRC20, CAMKK2, MEIS3, APOM, MLF1, EIF4E2, PAX6, ICOSLG, EIF1, COA1, ENTREP1,
NPR2, EPCAM, FLJ42351, PCSK4, DENND11, RPS10-NUDT3, NEURL3, GNAI1, ASXL2, BCDIN3D, KLHL36, RNF157, GUSB, NDUFV1, FER, KLHDC2, CAPN15, LPIN2, KNL1, GOLT1A, FASTKD5, PSAP, CLCF1, RHOT1, SASS6,
PRICKLE1, EGLN2, ABCD4, IFNLR1, MRPS16, KCNK6, LCORL, KCNH6, MDH1B, BZW1, NAT8, LRRTM1, NSMF, ADAP2, COMMD8, RFESD, ACOT4, MAP1A, ADCK5, EEF1A1, GPALPP1, CLINT1, GNAL, RBM15B, CLCN4,
C6orf118, PMPCB, MAP2K4, MRC2, DBT, LGI3, RHBDL1, RND2, CNRIP1, LOC148709, MIR1469, OSBP, POMT2, CRAT, GMPPB, MPI, PROSER1, GPR148, PLA2G1B, AMN, RHBG, RIMKLA, EBAG9, MRPL43, ATPSCKMT,
DENND3, DGCR2, PIGW, NMT2, FKBP11, MRPL9, PTGFRN, LOXL2, DHCR7, LYRM2, NFS1, PSMG3, CFAP36, DTX3L, PHF12, HDAC9, POFUT2, NUMA1, ARPIN, HROB, ANLN, EIF2S1, SAMD9, CCDC169-SOHLH2, CGRRF1,
NOC2L, CCND1, GSTM2, DVL3, FAM110B, FFAR4, GABPB2, MIR3175, CCDC148, EIF4EBP1, ATP1B1, AMT, RHBDD2, CAVIN2, MTAP, KCND1, MIR4796, BLOC1S5, PER1, MIR3692, SAMTOR, CSNK1D, LOC728730, OS9, HOXA5,
GHDC, RRAGB, KCNJ15, LCLAT1, LPAR4, CLCN7, PTBP3, PIMREG, MEOX2, RELL1, MORN5, APBB1, MIR3134, PPP3CA, PLBD1, PCSK7, LYPD6, ANO4, MED1, HDHD2, SCARNA17, PCDHB5, ELK3, PGBD4, RBM15,
NOTCH2NLA, LRFN3, CERS1, PSME3, F2R, CUL7, RANBP10, NHSL3, CACNA2D1, CDCA5, H1-4, GRK2, NHLH2, ATPAF1, CREG1, MELTF-AS1, CERS4, IPPK, DNAJC25, DNAJB5, LOC439994, PIR-FIGF, CAPRIN1, SCFD1, MIR18B,
ZNF22-AS1, H3C13, ENO1, GPR25, PXN, FAM217B, DYNLL1, HSPE1-MOB4, PLPBP, HFE, ELAPOR2, PRKAA2, G0S2, ELL2, ETS1, RHBDF2, MECP2, RBM45, CIC, MED23, COPB1, HADHB, ABCC4, PYROXD1, GPR155,
ATP6AP1, CPEB1, FAM110A, GTF2H2C_2, DBNDD1, ARL6IP1, CTNNBL1, NT5C2, RECK, ALDOA, ABHD17B, ELK4, CEP135, DCAF11, ESYT3, EPB41L3, PKIG, ZNF875, LOC729506, ARFGEF2, MTRF1, IFT57, CYB561, NUCLEOLIN, BBS10,
H2BC17, PCDHGC3, IFT20, CD151, GLT8D1, CRYBB2P1, FAM156A, LIMS1, NAAA, MRGBP, LANCL3, INPP4B, MEX3B, MAK, PI4KB, FXYD6, INTS11, ARMCX1, PRKCI, CCL2, GAB2, PPP1CC, MLPH, NSMCE2, PDLIM2,
PRAP1, EDN2, NEXMIF, NDUFS3, MIR638, MED30, PRR14, RUVBL2, MAGEE2, RAET1K, DHFR2, RNF7, H2AC11, PVT1, AASDHPPT, KCNJ2, AP2B1, ACY3, GGT7, DRAP1, PDPN, PER3, DIPK2A, C4orf51, BACC1,
MIR210HG, ERMAP, RPL18, AKAP5, HSPB6, HDIP1, MIR1470, MIR574, IMMP2L, MPZL2, GOLGA4, PLEKHO2, ANKRD18B, MIR92B, PPP3R1, RRP7A, INSIG2, PON3, RIPK3, KIF5B, AGBL5, CCSER1, PRSS33, KCND2, DNAJC22,
MIR92A1, MTMR9, SAT1, FTH1, ADIRF, ALG10B, LOC100129518, MED26, CLCC1, FIS1, DPH3, NOMO1, HTRA2, MDH2, BRD1, LACTB2, MTHFSD, IGFBP5, MIR3170, CDK6, CHSY3, RBM20, AASDH, CCDC186, PHF23,
CRACDL, HMGB3P1, LRRC74A, PHKG2, EIF2AK2, GMNN, ANKRD29, CD200, GABPB1, ANOS1, CTSO, C11orf58, MIR3184, CLEC16A, PFDN5, LUC7L, MAGOH, KIF13B, BID, PIK3CA, DNAJC21, LINC00421, SCRT1, ANKEF1, ARID5B,
CEP112, NIT2, MED18, MAPK4, ELFN2, LAMA5, HAT1, GTF2H5, CCNJ, LOC284798, ACSF2, BAIAP2L1, FKBP10, MIR4449, PITPNC1, RGS10, L3HYPDH, C8orf34, RWDD1, HNRNPDL, CFDP1, RP2, PCNP, PPHLN1, APOL6,
PEX13, FAM117A, HYPK, CBS, HES6, BMP2, DDX17, PIF1, COL16A1, AHSA2P, GJA1, EXT1, MIX23, IFT46, DIABLO, MIR210, LIN7C, EXOC7, CGB7, LOC100129931, CCNA2, NMD3, FAM86FP, CTXN1, PHOSPHO2,
FAM53A, LRRC27, DUSP7, DNAJC2, MIR4520-1, MIR1244-3, HRCT1, RPL31, CENPB, NCBP1, PRPF4, FAM120AOS, NR6A1, IFITM3, MRPL57, PDPK1, BLOC1S5-TXNDC5, RABL3, ASB16-AS1, CDK8, IQCH, ITGA6, PRICKLE4, RTN2, MDK,
PPP1R15A, PKN1, SCAI, MRPL45, MT3, OGDH, ORC1, PNPT1, C19orf33, ETFB, IGSF8, HS3ST2, SEC16B, RRAS, COMMD10, FANCI, GOLGB1, PTPA, ITGB5, HCG11, CXCL16, CDKN3, ACTR3, HMGXB4, FRMD5,
RAB6B, SDHAP2, DDX25, CTSF, GMPR2, MYO1D, MRTFB, DGUOK, GGTA1P, IDH3B, ANP32E, PRKX, CNTN5, DCTN6, PXYLP1, NEK1, C12orf43, CYP4V2, LIG1, SIRAL1, ECPAS, EMC9, NIPSNAP2, PILRA, CRCT1,
PIK3C3, DCUN1D4, CCDC85A, ASB7, MRPS2, CDCA7L, PSMB3, PTGR2, MANBA, CA13, PCDHGB1, IKZF3, GLCCI1, RHOJ, PIGB, HABP4, LENG9, KHK, GYG2P1, HNRNPA1L2, GMPR, CADPS2, NR1H4, H2AC19, C1D,
CTHRC1, FGD4, LOXL3, RWDD2B, MRPS25, PRELID1, PRELID2, MRPL47, LAMC1, PEG10, HDAC1, PRSS35, HNRNPH2, GALNT5, CCNT1, PGAM1, FAM151B, EHD3, PRDX2, LOH12CR2, MAST2, PLSCR4, FGF10, EIF1AY, RARG,
IGFBP4, PCDHAC2, BRI3, MIOS, METTL16, RCOR1, PDZK1, INTS15, ELMOD3, RAB1A, HMGB2, NTF3, MSTO2P, BNIP3, IFITM1, HSD17B10, GOLGA7, ASH1L, PAQR5, CCDC7, RNF208, HDDC3, CAPN7, LEMD3, CD83,
EIF2D, MIR191, MX1, PCDHA4, CYB561A3, CHCHD6, PDZD8, KCNJ3, GPHN, FOXRED2, MAN2B2, PKDCC, RMND5B, E2F7, MTERF3, CP, PPM1L, MOSPD2, RNF126, PARS2, RPL13, NSMCE4A, RBM23, ATP2C2, DDX11,
INTS2, EML1, CALM3, PDK4, RWDD2A, LAMC2, NPR3, RPL37A, GIPR, FSTL5, RABGGTA, CARD11, HCG18, DDB2, PHACTR4, CNTN4, HTR7P1, NUDT10, CRCP, ARL4D, LIMA1, H3P6, ATOSA, MED6, DEPDC7,
NASP, DACH2, HACE1, C5orf63, RMND5A, IL1RAPL1, NUP188, DMWD, LAMTOR2, IRS2, HELQ, MIR4690, IQCC, MR1, CHCT1, HNRNPLL, LRWD1, LRPPRC, HAPLN1, ABHD10, OSR1, EN1, RNF10, COMMD3-BMI1, PUSL1,
CIP2A, CSTF3, R3HDM4, PAXIP1, ALG6, KRT7, LYNX1, NDOR1, CRB3, FHOD3, RBKS, CTNNA1, MIA3, FOXK2, GDE1, LOC100506178, PRKAB1, MIR1276, TEDC2, ITGAX, ABL1, GABARAP, MIR4489, RTEL1-TNFRSF6B, HASPIN,
HECTD2, ERN1, FRAT1, CREB1, PPIL3, PAQR9, RHOBTB1, PRIMPOL, ADPRS, FECH, FZD4, CFAP299, LOC728819, LOC100289495, OTUD4, BHMT2, KIF15, GPRC5B, GDF9, PRXL2A, MRPS6, GTPBP1, SCAMP1, CHLSN, CD68,
CDK12, DLX4, CFAP410, LINC00472, CHST1, LIN28A, UTP4, MIR4734, LRMDA, CINP, LINC00612, SBDS, MPC2, CCDC78, MIR3687-1, PRDM7, KRAS, DPEP1, VIRMA, BORCS7, RPAP2, MDC1, RABGGTB, RRP7BP, CPSF3,
MTMR4, SEC22A, BCL7C, ABCE1, IFT122, IFI44, CEPT1, MIR1915, ECI1, MEIS1, PPP1R12A, SCGN, BMF, PCNX2, LRFN2, GABRG3, SBSPON, MINDY2, RHBDL3, CIAO2B, CIRSR, SEC23A, GPR157, H2BC8, CKAP5,
GMFB, GRK6, DENND1A, CORO2B, FN3KRP, ARSL, FDFT1, TSLIG2, ETV3, IL10RB, ANKRD20A2P, CTNNA2, ADAM22, C1orf210, BCKDHB, METAP2, COPA, ADK, CMTM8, MIR4492, MIR4482, FNDC3B, KIF3B, APOBEC3G, C4orf46,
GMEB1, LETM1, WASHC3, PLEKHA5, ALKBH4, NUDT4B, RTBDN, ADRA2B, LMAN2, PUS7, GPKOW, ADAT3, BTBD19, PDLIM5, GPR27, CDK11A, ARHGAP32, GNA12, BRINP1, FLOT2, ENTPD5, JMJD7-PLA2G4B, PSMA7, ANAPC13, KIAA0753,
PRDX3, C9orf40, HDAC11, FRS2, GPATCH2, ASPSCR1, ALG14, PDE4A, INSR, RAB35, DCLK2, ADGRB2, IRF6, H2AC8, LINC02913, AUNIP, DCAF16, HSPA14, LYRM1, MINDY1, GET4, FAM110C, E2F1, FAM27C, MAGI1,
IL4I1, NEUROD1, ASNS, PRTG, COL25A1, MAD1L1, PDCD2L, KIAA1143, PARD6G, CTR9, KAT5, NBR2, NENF, FASN, CD164, LOC374443, CUEDC2, KCNE4, OGFOD1, ABCG4, NUP93, ANKRD26P3, CATSPERG, ESYT1, MZF1,
LY6E, H3C12, EPB41, CASR, INPP5E, BOLL, RAB11FIP3, DDAH2, ASAP1, PCYOX1L, KCTD9, EIF3I, MYO5A, HGS, LDB1, R3HDM1, KIFC2, ITPR2, PCSK5, CERK, CCNB2, CDKN2D, KLF15, PCOTH, MRPS23,
CCT5, EXOSC4, GPR162, MRPS34, NEK6, KLF14, ITGB8, ATP1A1-AS1, MTM1, LOC643201, RNF170, NDUFV2, GBF1, NGRN, CES3, MYO15B, PLOD2, GPRIN2, ACAD8, GOSR1, LYSMD4, DTHD1, RB1CC1, AKR7L, LMBRD1,
LOC339807, ODR4, FAM174C, RPS4X, IVNS1ABP, SEC14L5, NPFFR2, MPHOSPH8, GYG1, NCK1, DOT1L, NCAPD3, CDR2L, CARF, RAB9A, RANBP3, SHISAL2B, HMGN1, FXR2, EFHC2, C3orf36, SCP2, PCDHGA2, PBK, MAD2L1,
DDX11L2, ATP6V0A1, CLIP2, PALB2, HAUS1, ATP6V1B2, ENY2, FGF14, CLU, C22orf46P, NAT9, RFX8, KDR, MOCOS, CR1, FAM234B, CHN2, MSANTD2, HARBI1, EEFSEC, LOC286189, EPB41L4B, CPLANE2, DOCK9, MIR4710,
MFNG, DAGLB, APEH, KDM6B, MRPL49, PLEKHJ1, ATOH8, NUCB2, RUBCNL, OSBPL6, KCNN4, DUSP18, CNEP1R1, DSE, EMC3, NEURL1, ANKRD20A5P, KBTBD11, MTDH, POLA1, CYB5R3, FUBP1, GRIPAP1, CDKN2C, PHYHIP,
PIK3IP1, LSM6, CRYZ, AARS1, DYNLRB2, GRINA, MRPL23, MYBPC2, PPM1G, CHURC1, PRMT1, CCDC112, CASP8AP2, KCTD18, COX20, QTRT2, PSMA1, CTIF, LOC100129620, POMZP3, LOC728392, RIPPLY2, MIR762, PWP2, EFNA4,
GAN, LOC284080, AIDA, NUDT21, RBM11, LPAR1, ACVR2B, CLDND2, RBFOX2, SLC67A2, MSL1, IFT52, ACYP2, CDK1, HIVEP3, SDS, FXR1, GALR1, RAB15, CAMKMT, RTL8C, ABLIM1, RPP30, RBM12B-AS1, ARF1,
FREM2, KCTD15, COPS7A, PCP4L1, GHR, ADGRB3, RANBP9, COQ5, IQSEC3, NMT1, MYRF, NAGK, IRF2BP2, POLR2K, MIR3178, RPP14, PCSK1N, CACNA2D3, AKAP8, FNDC1, ALAS1, PGAP1, DPM1, DTNB, EZH1,
FAM174B, FADS1, KCTD12, PLA2G4A, KLHL14, AHCY, PTPN13, CAMK2B, NUP50, ATXN2L, PNMT, HYAL2, ISOC2, C8orf82, RBM41, ARF4, NPAS2, HUNK, MRPS35, HPS1, NPC1, HNRNPK, LRIG3, EHMT1, NKAIN1,
GSK3B, CHST14, KLHL11, N4BP2L1, PSMB8, MRPL40, FAM117B, P4HA1, BPTF, ATP6V1E1, GUSBP1, MAGED2, SEC14L1, HELB, EML2, CHAMP1, DHX9, GAL, FBXL20, MESP2, FICD, CEP104, CPTP, IRX6, RIN1,
RBM18, GNG4, FAS-AS1, PLEKHN1, DNAAF8, CCDC74B, LMNB1, OLFML2B, ATG16L1, LSM10, ANKRD6, EIF4H, METTL5, PDCD2, GYG2, MYO5C, LHFPL5, CFL1P1, KLHDC8B, KIF18B, GALNT15, NAT10, IFT81, EN2, GPC6,
FAM86C2P, MRPL54, RBM17, MIR3936, INF2, CSTF2T, MAP2K1, MTERF4, NVL, LGALS8-AS1, MLXIPL, LOC440028, ERICH3, MCHR1, ATP6V0E1, GEMIN6, ARL5A, MIR632, NUP133, KCTD17, RYK, KHNYN, HSD17B4, ACBD4, EBF2,
RERG, CIAO1, MOB3A, DDX10, NDC80, MIR4470, SCAF8, B3GNT5, DHTKD1, B3GNT2, INGX, PTGER3, NACAD, RIN2, CLIC6, ALCAM, MOS, PITHD1, RBM8A, GEMIN4, CCNO, ALAD, NAMPT, ERBIN, INTS4,
HSPB2-C11orf52, E2F5, RSF1, SCCPDH, KDM4A, GNG3, MFAP3, PADI2, ATF4, CD81, SMIM29, HPD, MRPS33, CLEC11A, CCDC71L, GSE1, SAMD13, FBXL8, ADD2, PCSK9, RC3H2, ANKLE1, BTBD2, MIR4505, GNB1,
LOC285484, PKP2, RHNO1, MT1F, AVPR1A, GOLGA2, PPP1R7, BMP8A, PHC1, BCL9L, HOMER2, AAK1, CRYZL1, HRK, IFI16, MCMBP, MID1IP1, LAMP3, RNF169, FMR1, KLHL13, ELL3, TAMALIN, CDA, FOXL1,
E4F1, MIR659, PRADC1, CDC25A, MIR100HG, GPRIN3, MCMDC2, RINT1, LRRC2, AARSD1, PLLP, KIAA1614, COMMD3, C11ORF48, FBXO16, POLR2M, RNF38, PIGP, PRPSAP2, GALT, INPPL1, GNAQ, PLA2R1, H4C8, FAIM,
NAA80, CEP78, RGS22, EIF5B, DUSP12, CHRD, ARHGEF18, NFKBIA, POU6F1, ALDH1L1, CYTH1, ETF1, CEP70, NEDD4L, APBB2, FAM219A, MGLL, DLAT, DHRS12, HMSD, MBIP, KLHL20, IFI44L, LRBA, C2CD4D,
H4C1, PSEN2, LSAMP, DCTN5, NDUFB3, NALCN, DUSP4, LHX6, TESMIN, EIF1AD, ARL6IP6, DLEC1, NMU, CANX, MTIF3, ASAH1, RBP5, PPP6R2, ATRIP, PAIP2B, LOC100506990, HAGH, LUC7L2, NDUFAF3, NGB,
CDK18, KLHL26, BRIP1, ELF4, PLEC, MIR4757, PAIP1, MIR99B, METRNL, SAAL1, PTGS1, DENND5A, MANEAL, RPSAP52, PSMA6, PRP4K, HNRNPD, RABGEF1, C1orf115, HOXA9, AATF, CAB39, FKBP1A-SDCBP2, RDM1, ARHGAP22,
PLOD1, PUM3, ADAM23, C18orf54, FHAD1, NRAS, JUN, EXOC3, CCDC122, CIDEB, RPAP1, GPC2, NRM, GEMIN7, AP4E1, MCM2, ANO8, R3HCC1, IGF1R, NEK11, INPP4A, EFNB2, EPHX3, MAP10, RAN,
AFAP1, RPRML, POLR3G, BORCS8-MEF2B, ERC2, GALR2, GCAT, CLOCK, DPH2, CCNB1IP1, CBX1, RAB4B-EGLN2, LBH, GPR158, ANKRD42, MSH4, TRAPPC14, C14orf132, FKBP5, KATNA1, METTL21A, ENTPD8, RND1, ATP12A, GARRE1,
C19orf25, MARF1, ESR1, CFL1, RMDN3, MIR3665, GRHL1, POLR2G, CTPS2, MRPS18A, FKTN, DNAJA1, ADAR, MIR4678, CBX4, FANK1, DNLZ, FNDC11, ATOX1, IL10RA, ABLIM2, PPAN-P2RY11, SCMH1, CLPTM1, NRG2,
DCAF12L2, LGALS17A, RBBP5, DRAM2, KCNK15, DAZAP2, NCEH1, IAH1, CDKL3, ERICH6, FNDC4, HMGN3, HEMK1, DDN, CLDN10, CNOT1, PTPN14, WDCP, MIR718, AKR1B15, ADAMTS17, PIGR, DNAH14, ITGAV, NUFIP1,
DYRK3, CACNB3, FMO4, LARP6, PPFIBP1, DOC2B, ESRP1, PARM1, OLFML2A, C2CD4B, FPGT, MSH6, BSCL2, FZD7, MUS81, ELP1, MIR345, DPY19L2, EYA2, PRDX1, EBNA1BP2, CALR, EIF5, AGT, ANXA1,
DESI1, KAZALD1, NFKBID, HYI, AAMDC, FOCAD, GCDH, D2HGDH, PRRT3, IFI30, FGF14-IT1, GPAT4, ANKRD45, CIBAR1, ARRDC2, PPCS, NTRK1, MAP4K3, PNISR, GNMT, VCF2, HACL1, EPN2, AHNAK2, CNOT6

Gene set: H3K4me3_epithelial cell of proximal tubule_hg19_2
